# transdifferentiation (GO:0060290)

Organism: Mus musculus
Source: miEAA, GO Annotations indirect mature

microRNAs (31):
mmu-miR-136-5p, mmu-miR-3971, mmu-miR-1a-3p, mmu-miR-93-5p, mmu-miR-1192, mmu-miR-23b-5p, mmu-miR-106b-5p, mmu-miR-330-5p, mmu-miR-223-3p, mmu-miR-140-5p, mmu-miR-23b-3p, mmu-miR-327, mmu-miR-24-3p, mmu-miR-26a-5p, mmu-miR-27a-3p, mmu-miR-326-3p, mmu-miR-34b-3p, mmu-miR-20a-5p, mmu-miR-7b-5p, mmu-miR-20b-5p, mmu-miR-106a-5p, mmu-miR-760-5p, mmu-miR-27b-3p, mmu-miR-5101, mmu-miR-1894-5p,
mmu-miR-3473c, mmu-miR-324-3p, mmu-miR-17-5p, mmu-miR-375-3p, mmu-miR-495-3p, mmu-miR-340-5p
